# ZNF747 (zinc finger protein 747)

Organism: Homo sapiens
Source: ChEA3 tissue library, urinary
Content: genes co-expressed with the factor in samples of this tissue

Co-expressed genes (300):
L3MBTL2, IQCC, GALNT16, PHKG2, MPI, RPS6KB2, SNF8, ZC3H10, SLC68A1, SYP, SERHL2, CENPBD1P, NANOS1, C10orf143, C16orf95, RP11-466F5.6, SLC25A51, SLC50A1, MRPL46, MED11, MRPS31P5, DUSP19, PGA4, TCTN2, DESI1,
THTPA, ACSL6, TMEM191C, LARP6, SSUH2, ZMYND10, NOL12, RP11-195F19.5, OAZ3, PKD2L2, BRD3OS, FAM216A, GFOD3P, AAMDC, MKRN3, DFFB, MOCS3, UBE2Q2P16, AC025335.1, FER1L5, TMEM231, ZNF778, SLC25A18, FSD2, TXNL4B,
C20orf204, KDM8, RNF32, UBE2Q2P1, CWF19L1, RP11-52B19.10, ALKBH6, SCIMP, GAPDHS, ALX3, WASHC2EP, ARIH2, SNUPN, C15orf61, SUGT1, RP11-212P7.1, RP11-680E19.1, CHRNA5, TTC23, EMG1, RSU1P2, TIRAP, BCRP2, RP11-6L6.2, UBOX5,
VMA12, MED6, ADAMTS7P4, RP11-69H7.2, NKAPP1, RP11-848P1.9, NUBP2, ZNRF2P2, RP11-6B6.3, ALG10, SLX4, ZNF629, AC005154.7, CCDC200, CBY1, APIP, ST6GALNAC6, SHQ1, ADSL, SLC71A3P, IFT38, GPR37L1, RCL1, KPNA6, GOLGA8IP,
CD33, RP11-506B6.7, ANO5, LRRC74BNL, KRT18P7, NYAP2, NOS2, SPECC1L-ADORA2A, SUGT1P3, AC093642.5, ZNF969P, TANGO6, COQ10A, CHRNB2, VENTX, METTL17, SPNS1, ULK4P3, ASB6, DNAAF19, LILRA5, RP11-480I12.9, PIGBOS1, DCUN1D2, ACKR5,
TPTE2P6, DFFA, ZNF345, KIAA1614, FAM86HP, ZPR1P1, ZNF839, GRTP1, TTC5, SMIM26, GFER, ENHO, SMIM10L2B, FAM161B, LBX2, MLIP, CD101, H3-7, RPL13P6, ZNF19, SLC30A5, ZC3H12B, TMEM209, CPT2, RP11-244E17.1,
PIGL, C1QTNF9B, SERGEF, SRP54-AS1, GS1-259H13.13, SRARP, RP11-96L14.7, PGA5, HAPSTR1, SCLY, MISFA, SIGLEC16, TIMM23B, CROCCP2, POMT1, STPG4, MBLAC1, IQUB, RSPH10B, IL9RP3, RP1-283E3.4, ZNF596, DIS3L, TXNRD2, ERVK3-1,
RP11-166B2.1, RPL23AP87, LRRC37A11P, CHRM1, CHFR, FAM90A12, CARD14, FAM182B, EOLA1, ZNF705EP, SLX1A, PKD1L3, CCL27, LRRC37A7P, FAM187A, RAB40B, CDIPTOSP, BEND3P3, RP11-27I1.4, CCDC180, AC213203.1, CCDC157, RAB40AL, RP11-113D6.10, HEATR4,
ULK4P2, SENP8, FAM91A3P, PARGP1, AC129778.2, RP11-15H20.8, HMGN2P46, RPS10P14, PRRT3, ZNF705A, OR5BK1P, AC055876.1, AC010547.9, NEURL4, TBC1D26, DGCR5, RP11-849H4.2, RPL7L1, ZDHHC4, C2orf92, PHF24, AGAP13P, GLUD1P3, INCA1, HEATR3,
LINC00674, WEE2, RP11-104G3.2, IGLL3P, RP3-449O17.1, ZNF286B, RFPL2, WDR24, NUDT7, CHMP4A, ZNF23, FAM86FP, ZNF57, AK1, XX-FW81066F1.2, HEXA, RP11-74M13.5, RP11-100G15.12, EEF2KMT, VPS11, ENO4, MYOT, DNM1P51, CYP2G1P, PELI3,
LA16C-60H5.7, ACYP2, TPTE2P2, RP11-505K9.4, SNAPC5, RP11-15B24.5, TSLP, ZBTB32, IQCH, HDX, ZNF205, GRM5, BMS1P7, POM121L9P, SAXO2, SMUG1, RFPL3S, RP11-1277A3.2, HSPA14, HAUS5, GJA9, RP11-407P15.1, FAM187B2P, RP11-763B22.3, TSTD3P,
ZCCHC18, RP11-364B6.2, CASP8AP2, ZNF322, TDH, MDP1, DET1, RP11-23J9.7, AC016582.2, ADAM21, CICP16, STRIP1, TANGO2, LA16C-306E5.2, H3P4, TEX21P, RP5-937E21.8, OGFOD2, CSPG4P11, BPIFB9P, COX7B, VIPR2, PARG, RAB40A, GPR79P
